Organism: Homo sapiens
Source: Harmonizome dataset CCLE Cell Line Proteomics
Set type: cell line
Association: gene-cell line associations by differential expression of genes across cell lines
Measurement: protein expression by mass spectrometry

Genes (351):
RMP64, SH3KBP1, ANKS1B, CNOT7, TAOK1, MOSPD2, MXRA5, CENPN, NDUFAF7, ZFYVE21, FSTL3, SUN2, MRPL3, PPRC1, ISCU, ACVR1, GLTP, DHX34, PGM2L1, CLK2, TMEM208, AKR1D1, DOP1B, TRIM37, NHLRC2,
MON2, CWC25, BRPF1, CDR2L, RAB21, CXADR, SPRY4, JMJD7, CEP135, CAMK2B, ARHGEF2, NUSAP1, EIF2AK2, EPPK1, SLC31A1, ATXN2, GLB1, THADA, CAMK2D, PRMT6, ULBP3, SLC7A5, PML, TONSL, POR,
STC2, EFHB, TAF6L, MZB1, MRPS12, BCLAF1, HNRNPA2B1, CEP120, SCAMP4, PAK3, HAUS4, KNTC1, GDPGP1, UBP1, NOCT, EMB, PRKDC, EFNB1, IFT81, UBE2E1, ZNF277, MAN2B2, TBC1D9B, SCN11A, SCEL,
WNK1, SRSF11, EGFL7, PUS7L, HNRNPK, ECHS1, RPS5, UBE2D2, FAM241B, RPLP0, FAM20B, SNAP47, GNL3L, NPRL2, FLOT2, LRP6, TK1, DCBLD1, ELP5, TMEM11, MYH10, ABRAXAS1, EPHA1, TNS1, TMEM248,
ZNF177, ZNF512, COQ9, STON1, PPP6R3, PBRM1, CD9, PLCD1, MED13, CTSZ, FUS, DNAJB12, DCHS2, PAXBP1, FBLIM1, ANKRD46, EHBP1L1, LRRC8C, NDUFB2, TOM1L2, CYP20A1, NFIX, SUV39H2, ABHD17C, COX5A,
HSP90AA1, ENTPD6, SUN1, PUSL1, TCF7L2, P2RX4, CEP131, ARHGAP12, FAAP100, NOL3, MEGF9, SYT1, MRPL18, SLC39A10, B3GLCT, POSTN, RAB13, NPTN, MTERF3, SNTB2, DNAJB9, PTPN23, TIAL1, CHCHD1, THOC3,
PPIE, TMEM87A, PGK1, TRUB2, GID8, CSRP3, SPRR3, HUWE1, RPS2, KLF12, COQ8B, PTPN2, SATB1, BAHD1, E4F1, SNW1, SECISBP2L, URB1, HOGA1, SDHA, RPTOR, FRAS1, GOPC, ZNF410, INTS11,
INPP1, CCN2, ATP9A, PRPSAP2, GSTZ1, GATM, YBX3, GABPB1, OGDH, OTUD7B, XRCC5, DDX21, GNAQ, SPRR1B, ANXA8, CSNK1A1, KRT3, GTF2I, SAFB2, WDR43, AQR, EIF2S2, FNBP1L, NME3, DAXX,
PRR15, CENPF, ACSF2, PPP4R3B, PSMD4, GABARAPL1, GRB2, ORC2, CDC42BPA, SLC25A10, MAD2L2, PYGO2, DPP4, ENPP4, BAZ2B, TPD52, HLA-B, MOV10, ERMP1, HSD11B2, RCE1, EPS15, NCKIPSD, IFT172, ZNF8,
ARFIP1, DHODH, GSTO1, NUDT19, ATP6V0D1, METTL8, NLRX1, EFEMP1, UBA6, HPCAL4, SMARCC2, ZBTB4, UQCRC1, TOR2A, HLA-C, TM9SF2, ZNF318, ABCF1, QPRT, ATP6V1B1, TJAP1, STS, SP140, RAB18, EXOSC2,
TOR3A, EP300, TCL1A, EZR, RNF5, PAPSS1, PPP1R14B, EWSR1, DHX9, RPL36AL, SOX9, MTCL2, PEX3, CRIM1, PLEKHA1, MED23, DNAJC5, HMGB1, SEMA4C, GSR, TMOD2, FBLN1, PSAP, SYS1, EBF4,
CTNNB1, GDAP1, TTPAL, B4GALT3, ERG28, NDUFA9, OFD1, SERPINI1, YES1, ETF1, BNIP3, CRMP1, MIOS, EPC2, CEP170B, BTF3, SLC39A6, BRD2, PSMD8, GALNT6, SLC25A33, PAX9, MPG, ULBP1, INTS9,
NEK7, LRPPRC, RTCB, SMARCA2, PDP1, TNFAIP2, PCBP2, PRADC1, KCNAB2, UFM1, TMEM132A, IGFBP3, INTS4, RAB10, INTS14, MED13L, CALM2, ZCRB1, GNPDA1, DHX57, HSPA4, ERLIN1, ECH1, CCDC85C, NUDC,
FSTL1, BUD23, BRMS1, PLPP1, STK10, INTS5, CAVIN1, SLC37A4, BCAR3, SYPL1, DNLZ, CHMP2A, FUNDC2, HEATR5A, DGKD, PKLR, FZD1, MGAT5, PLS1, HUS1, NFE2L2, ARFGAP3, MRPL14, HADHA, LARS1,
PPFIA2

Gene set: TF1_HAEMATOPOIETIC_AND_LYMPHOID_TISSUE
Acute Myeloid Leukemia cell line (Cancer Cell Line Encyclopedia)
Link: https://depmap.org/portal/cell_line/TF1_HAEMATOPOIETIC_AND_LYMPHOID_TISSUE
